GMEB2 (glucocorticoid modulatory element binding protein 2)
Homo sapiens, ChEA3, Enrichr query co-occurrence library

Content: the 300 genes that most often appear with the factor in gene lists submitted for enrichment analysis

Co-occurring genes (298):
BHLHE40, SRCAP, NCOA3, FOS, FOSL2, HOOK2, CEBPB, PFKFB3, FURIN, TRAF3, HELZ2, ATF4, ZMIZ1, DNPEP, NFIL3, NFKB1, SMAD7, DDR2, NOTCH1, PTPN1, H2AX, TRIB1, STAT3, HHAT, MIDN,
LRIG1, PPP1R15A, MEF2D, KLF6, EGR1, CDKN1A, DNAJC5, OSER1, JUNB, ARID3A, POLR1G, JUN, FASN, FOXO1, ZFP36L1, PXDN, TPD52L2, FBRS, IRF1, ERRFI1, LITAF, ASXL1, IRF2BP2, EGR2, STMN3,
STAT1, SPRED2, PKN1, BCL9L, SMAD3, B3GNT2, CHD6, PLAGL2, EFNA2, ZGPAT, IRF8, ITM2C, E2F3, PRXL2A, LONP1, EPRS1, DNMT1, FOXO3, PDPK1, AURKB, CREM, PTBP1, JUND, UCKL1, KLF10,
JDP2, VSIG2, KCNH4, ZNF512B, ARHGEF2, EZR, LFNG, MKNK2, FADS1, RELA, FEM1C, FUBP1, MYC, ZMYND8, GADD45B, CSTB, ACTN1, NSD1, GNPDA1, CBX7, RARA, DGKD, ATF3, MELTF, CPEB4,
PRNP, TLE3, SOX4, PDLIM7, GRK6, CIRBP, SBNO2, TTYH3, CSRNP1, REL, KDM6B, MRTFA, CTDSP2, GLS2, INO80, ZBTB46, POLR1B, ARID1A, SERBP1, CEBPA, DDIT4, HIC2, PRKCD, ZBTB40, PIM3,
ARFRP1, CAMTA1, PRKCSH, AGO2, BRWD1, SLC7A5, KEAP1, PPDPF, BRD2, VPS37C, ZBTB7A, FANCA, STIP1, JARID2, NCOR2, GNAS, AGRN, FSCN1, ICAM1, ARID5B, NR5A1, PFKFB4, MNT, STAT5A, VPS37B,
ATXN2L, EIF1, TSPAN14, CCDC86, LIME1, SNAPC4, CDK12, TGIF1, BTG2, PITRM1, VCL, BCL6, SPRY4, CXXC5, HYOU1, MIEF1, MAP3K8, SLC2A1, PEDS1, DUSP12, IRS2, DOT1L, SOCS1, ANKRD11, CSNK1G2,
TRPC4AP, GC, WSB1, ETS2, ETF1, PPRC1, CHD7, PPAN, TYK2, PPIF, ESRRA, HDAC7, CITED2, PIGU, ID3, GNA12, SQSTM1, UBTF, SLC25A28, PDGFB, RSBN1, DUSP16, GADD45A, CDC37, CTDP1,
SLC7A6, TNFAIP3, MYH9, CIC, GATAD2A, SEC16A, SNN, NOTCH2, CCND1, IKZF1, KLF9, COQ10B, HECA, KLF13, PHLDB1, PCIF1, FNIP1, BRD1, RPS6KA4, DHX15, RTEL1, HOOK1, RIPK2, STAT5B, MAFG,
ZFP91, TBC1D10B, PRR14, RAVER1, NFKB2, S100A10, ATP6V0A1, MAPKAPK2, MAFF, SYNGR1, PRDM1, RPS6KA2, FTH1, GDF15, LMNA, TCF7L1, CTDSP1, KIF21B, SLC1A5, GPR137, BACH2, NUPR1, RAPGEF6, PGAP3, BCL3,
PDE4A, GTPBP4, EEF1A2, SF3B1, KHSRP, SBK1, NFE2L2, KMT2B, XBP1P1, GOLT1A, TRIM8, CELSR1, HMGA1, ULK1, MCL1, FOXK1, CRTC3, IL15RA, MAPRE1, UBE2D3, SPHK2, SOCS3, COLEC11, SPEN, CHD2,
BMAL1, PLK1, SGK1, SREBF1, HIVEP1, SLC38A2, KDM4B, CREB5, MAP2K3, DEDD, DIDO1, MTMR3, CYRIB, ZC3H7A, RUNX1, VEGFA, IQGAP1, ANKRD33B, PPARD, ACAP3, C2CD2L, DBN1, GSE1
